Disease: atypical Gaucher's disease due to saposin C deficiency
Species: Mus musculus
Database: Alliance of Genome Resources disease annotations
Description: A Gaucher's disease that has material basis in compound heterozygous mutation in the PSAP gene on chromosome 10q22.1.
Identifier: DOID:0110961
Synonyms: atypical Gaucher disease due to saposin C deficiency; GDSAPC
Parent terms: is a Gaucher's disease
Evidence codes: IEA electronic annotation

Associated genes (1):
- Psap (prosaposin): implicated via orthology, IEA based on PSAP (Hsa)
